# Reticulocytes, Lymph node

Organism: Mus musculus
Source: singleCellBase
Tissue: Lymph node

Markers, PMID 32424359 (1):
Cr2

Papers: Remodeling of light and dark zone follicular dendritic cells governs germinal center responses
